Organism: Homo sapiens
Source: Harmonizome dataset HPO Gene-Disease Associations
Set type: phenotype
Association: gene-phenotype associations by mapping disease genes to disease phenotypes
Measurement: association by data aggregation

Genes (19):
- CFAP53 (cilia and flagella associated protein 53)
- CFC1 (cryptic, EGF-CFC family member 1)
- FKTN (fukutin)
- GATA4 (GATA binding protein 4)
- GATA6 (GATA binding protein 6)
- GDF1 (growth differentiation factor 1)
- GPC3 (glypican 3)
- HOXD13 (homeobox D13)
- MED13L (mediator complex subunit 13L)
- MEGF8 (multiple EGF like domains 8)
- NKX2-5 (NK2 homeobox 5)
- NKX2-6 (NK2 homeobox 6)
- NODAL (nodal growth differentiation factor)
- PHGDH (phosphoglycerate dehydrogenase)
- PIGL (phosphatidylinositol glycan anchor biosynthesis class L)
- RAB23 (RAB23, member RAS oncogene family)
- TBX1 (T-box transcription factor 1)
- VANGL1 (VANGL planar cell polarity protein 1)
- WT1 (WT1 transcription factor)

Set: abnormal connection of the cardiac segments
Link: http://compbio.charite.de/hpoweb/showterm?id=HP:0011545
